Organism: Drosophila melanogaster
Source: Gene Ontology annotations
Aspect: molecular function
Evidence codes: ISM sequence model

Genes annotated directly (5):
- tRNA:Leu-TAA-1-1 (transfer RNA:Leucine-TAA 1-1): enables, ISM PMID:26673694
- tRNA:Leu-TAA-3-1 (transfer RNA:Leucine-TAA 3-1): enables, ISM PMID:26673694
- tRNA:Leu-TAA-2-1 (transfer RNA:Leucine-TAA 2-1): enables, ISM PMID:26673694
- tRNA:Leu-TAA-4-1 (transfer RNA:Leucine-TAA 4-1): enables, ISM PMID:26673694
- mt:tRNA:Leu-TAA (mitochondrial transfer RNA:Leucine-TAA): enables, ISM PMID:18957446

GO term: UUA codon-amino acid adaptor activity
A triplet codon-amino acid adaptor activity that recognizes a UUA codon.
Identifier: GO:0033403
Synonyms: TTA codon-amino acid adaptor activity
Parent terms: is a triplet codon-amino acid adaptor activity
